# iron ion transmembrane transporter activity

Organism: Danio rerio
Source: Gene Ontology annotations
Aspect: molecular function
Evidence codes: IBA biological aspect of ancestor; IDA direct assay; IEA electronic annotation; IMP mutant phenotype; ISS sequence or structural similarity

Enables the transfer of iron (Fe) ions from one side of a membrane to the other.

Genes annotated directly (5):
- si:ch211-254p10.2 (si:ch211-254p10.2): enables, IEA
- slc25a28 (solute carrier family 25 member 28): enables, IEA
- slc11a2 (solute carrier family 11 member 2): enables, IDA PMID:12393445
- slc40a1 (solute carrier family 40 member 1): enables, IDA PMID:10693807; IMP PMID:15902304; IEA; IBA
- slc39a14 (solute carrier family 39 member 14): enables, ISS

Identifier: GO:0005381
Synonyms: iron cation channel activity; iron channel activity; iron transporter activity; transmembrane iron ion permease activity; transmembrane iron permease activity
Parent terms: is a transition metal ion transmembrane transporter activity
Child terms with annotated genes: ferrous iron transmembrane transporter activity (1)
